Organism: Macaca mulatta
Source: Gene Ontology annotations
Aspect: cellular component
Evidence codes: IEA electronic annotation

Genes annotated directly (2):
- VEGFB: part of, IEA
- VEGFC: part of, IEA

Further genes annotated to more specific terms (8):
IGFALS, VEGFA, IGFBP3, IGFBP6, PDGFA, IGF1, IGFBP5, PDGFB

GO term: growth factor complex
A protein complex that has growth factor activity.
Identifier: GO:0036454
Parent terms: is a protein-containing complex
Child terms with annotated genes: insulin-like growth factor binding protein complex (5); VEGF-A complex (1); platelet-derived growth factor complex (2)
